Organism: Mus musculus
Source: miEAA, GO Annotations indirect mature

microRNAs (47):
mmu-miR-100-5p, mmu-miR-1187, mmu-miR-122-5p, mmu-miR-124-3p, mmu-miR-139-5p, mmu-miR-181a-5p, mmu-miR-188-3p, mmu-miR-194-5p, mmu-miR-19a-3p, mmu-miR-19b-3p, mmu-miR-2183, mmu-miR-24-3p, mmu-miR-3057-3p, mmu-miR-3059-5p, mmu-miR-3073a-5p, mmu-miR-3089-5p, mmu-miR-30e-5p, mmu-miR-3106-5p, mmu-miR-324-3p, mmu-miR-329-3p, mmu-miR-3473c, mmu-miR-3475-3p, mmu-miR-362-3p, mmu-miR-3961, mmu-miR-433-3p,
mmu-miR-466a-5p, mmu-miR-466d-5p, mmu-miR-466e-5p, mmu-miR-466h-5p, mmu-miR-466i-3p, mmu-miR-466i-5p, mmu-miR-466j, mmu-miR-466k, mmu-miR-466l-5p, mmu-miR-466m-5p, mmu-miR-466n-5p, mmu-miR-466p-5p, mmu-miR-470-5p, mmu-miR-493-3p, mmu-miR-5114, mmu-miR-5133, mmu-miR-546, mmu-miR-568, mmu-miR-669m-5p, mmu-miR-686, mmu-miR-99a-5p, mmu-miR-99b-5p

microRNA set: musculoskeletal movement (GO:0050881)
